HNF4G HepG2 hg19
Homo sapiens, Enrichr library ENCODE TF ChIP-seq 2015

Set type: target genes near binding peaks of a transcription factor in ChIP experiments
Resource: http://genome.ucsc.edu/ENCODE/downloads.html

Genes (605):
BLOC1S5 SLC2A4RG MMP15 CSTF1 TIPE1 TIGD2 CNKSR3 KIF13B P3H4 CHST13 CHD9 PEX13 BPHL COQ5 SLC39A14 SOAT2 MIR1915HG MIEF1 ZNF827 RNF5P1 APOA4 GPR160 SCAF11 RAD50 TATDN3
CA5A POLR1H CYP8B1 AHCY DEAF1 RBFOX2 MIR3131 TDP2 ZNF362 LOC201651 SLC25A20 APOE SLC10A5 TRIM35 MAF1 TMEM198 CERS4 INHBE MASP2 TMEM80 SLC20A1 MTARC1 STK24 MLF2 GRTP1
MIR3615 LOC100134015 FBLN1 LOC100131496 TMBIM1 HPN BCL3 TMEM256 BDH1 ASB7 RAD54L GCHFR GDF7 GNA11 CLYBL LRRC1 TPRN SLC22A9 GDF10 FUT5 MIR3188 PNPO CES1 BCL2L1 GFER
ZFAND2B TRIM8 TNRC6A STARD7 SLC35D1 MGAT1 PCGF5 SERPINF2 IL22RA1 ISOC2 MLX PDZK1 CMC1 DENND1C CDK11A EFNA1 SEMA4G TAF4 ACY3 ERBB3 FASTKD1 SPATA2 UGDH STX16 VIL1
CEBPB FTL ZC3H12D KDELR2 GDF15 DCAF11 ZNF214 GNG4 LOC151534 PRODH2 TMEM139 GATA4 QPRT FAABTP SRPK1 NEURL2 FLJ36777 B3GNT2 MAT1A HSPE1-MOB4 LOC100129518 PGLYRP2 KLC4 ADM UBC
RAB17 SACK1H EMX1 MIR1250 TRIM15 ERF LRP2 TTI2 IL32 AMN TCAF1 SERTAD2 F12 GFM1 CDKN2AIP A2M IGSF23 NCOA2 ETNPPL ATXN2 CCL16 MMADHC APOC2 CBY3 SEC23A
ARID1A TXNDC11 SYN3 LOC100289230 APOL6 NIPSNAP1 FZD5 CCDC43 MIR629 MST1 SHFL GALE PRR13 SNAPC2 DLX2 PROZ SUCLA2 GPR35 MAGI1 NID1 LOC100128338 LRRC40 BORCS7-ASMT ANXA9 LOC440925
LOC201617 LOC254128 TRNP1 MASP1 ETV5 NFATC3 ABCC6P2 SAT2 SELENOP PGPEP1 LCAT ZNF638 INAVA ODAD3 LOC100289509 HNMT ECE1 MAOB GSTK1 CLDN23 CAMK2N1 UBA6 APOA2 CTSA SERPINB1
HADHA GPR107 HNF1A TYMP KIAA2013 FAM169A OTULIN MIR4437 POLRMT PKLR NPTXR AAA1 HNF1B AGXT2 BLOC1S5-TXNDC5 H1-10 SOX13 APOC3 ZFP36L2 RRBP1 ACIN1 PPTC7 BIRC2 DNAJC15 VOPP1
LAMB2 MOGAT3 TMEM150A IGF2BP2 ZNF747 KMT5A AQP11 CCDC107 MCRIP1 MRPS24 CYB5A NEU4 TF VANGL1 JUND GMNN FTCD C1GALT1 CCDC142 WNK4 LOC100129726 RUNX1-IT1 CREB3L3 AGPAT1 IL17RB
NDUFA6 STAT5B PAFAH2 TTC31 CCDC50 CDC27 LINC00112 COQ8B SURF4 TADA1 CAMSAP3 CDIP1 GDI2 UMPS ALKBH7 ALG11 SLC25A33 CHRAC1 SERPINB9P1 RPS26 PRAP1 EIF6 C14orf119 ACOT8 NPTN
TK1 CLCN2 CX3CL1 ORC2 UROC1 CSNK1A1 ACSL5 CYCS NINJ1 TMEM256-PLSCR3 PAK4 NUP210 TTR TSLIG3B LBX2 NCOA4 BLTP3B PTPA ZNF101 CRAT SP5 LINC00313 EPS8L3 HEPACAM PEX10
LINC00574 PKIG UBA6-DT TFDP2 TRIM47 CPPED1 SMYD5 DGAT1 SERPINF1 MIR7-3HG LOC100505478 NAB1 ENTPD8 HADHB SLC47A1 ATP7B TMEM177 LAMA5 BHLHA15 ITGB1BP2 C1orf174 CUEDC2 DENND5B ZNF629 TIMCC
F2 POLR3A TMEM51-AS1 HPR ID1 CREB1 YIF1A ZNF687 LURAP1L DCAF17 GPR108 FNIP1 OGA SHARPIN TINAGL1 ACTMAP LOC100132273 FAHD1 A1BG FGA STKLD1 ZNF223 ZNF764 TRAPPC10 G6PC1
RPP40 ZNF219 RANBP1 B4GALT4 PXMP2 POFUT3 TMEM250 SF3B2 RBMS1 ENC1 MYL12B MIR3193 RMRP AURKA HMGCS1 NGEF PRKCSH FUOM LOC84931 MYO5B NBR2 MIR3176 MAN2C1 CST5 EZH1
AGT LAPTM4A KATNAL1 ASGR1 ZNF600 POLE ETFA TFR2 DAO DECR2 ZBTB7B C8A ECHDC2 NLRP14 MAN1A1 ASGR2 ZNF230 SEC16B GGNBP2 NFE2 LOC284751 PLXNB1 PLEKHG6 MEX3A ARHGEF16
SCAF4 GIPC2 NR1I3 TAOK3 IRF2 H1-0 SLC7A5P2 BRCA1 NQO2 ITPKC CHDH PWP1 MIR3189 JUNB MSH3 HSPD1 FABP1 CCL20 GNAO1-AS1 ZNF443 SAMHD1 LOC100288846 FLJ42351 ENY2 HGD
ZSWIM3 QNG1 TSKU MIR3148 UFL1 PHACTR4 CMTM8 ZNF548 F10 IFNGR1 AFMID GSDMD CYP7A1 IDH1 ZBED4 ABAT ZNF696 SOD2 MTUS1 LOC100133612 NEAT1 MIR1915 AP1AR LRRC75B TMT1B
ACADM RAB32 C1orf115 ISOC1 ATXN1 SNHG5 CCDC68 SPECC1L HSPE1 NR0B2 PIK3R2 SLC39A5 PEPD DQX1 FAF2 APOB TMEM135 RBP5 PTK2B HAGH USP35 MIR3687 RUSC2 C5orf15 SERPIND1
NFE2L2 XYLB SNRPA FAM3C SLC28A1 PHF8 SARDH HAAO AKAP1 STX16-NPEPL1 KIF21A GLTPD2 SUN2 PRDX6 H4C3 KIF16B TACO1 CYP4F3 ORM2 PTGDR2 PCK1 ANKS4B GXYLT1 RAB42 EEF1B2
SLC22A7 TMEM51 SERPINC1 BRIP1 RABGGTB BORCS7 CLASP1 SLC22A10 TNS3 LAD1 NCR3LG1 PANK1 POLR2H MRPL20 UBE2R2 PHRF1 CYP27A1 STRN3 KNL1 C11orf52 ACY1 EPHX2 UBR4 HSD17B4 NHERF1
TRAF4 FAHD2A CSRNP1 FGFR4 ACOX2 VAMP5 SLC5A9 PINK1 LASP1 VEGFA ABLIM1 SLC25A1 SLC34A3 C4BPB UCKL1 VTN NUDCD1 F11 BBS1 LINC00479 SRSF11 LOC100507203 VPS54 SLC45A4 NSL1
CYREN CLDN19 MST1P2 TMEM202 ABCC3 SEPHS2 MIXL1 TRMT2A LINS1 NEK2 PUS10 AGMAT PPIL2 LEAP2 ACOT13 KYNU FCHO2 MIR194-2 TMEM167B PLA2G12B NPM2 IST1 ALDH6A1 H1-10-AS1 MYH7
APOF PHAF1 IL13RA1 PYGL C3 TNFRSF10B AHSG ZNF184 ERRFI1 N4BP2L1 ACAT2 TEAD3 RAP1GAP F7 ATXN7L1 FKBP10 MGST2 C11orf24 APOA1 SLC27A5 HDAC7 EPO CRK C19orf12 CDK11B
NDUFS1 PIPOX CRADD MRPL23-AS1 SPATS2L
